Organism: Homo sapiens
Source: Harmonizome dataset Reactome Pathways 2024
Set type: pathway
Association: protein-pathway associations from curated pathways
Measurement: association by literature curation

Genes (108):
AGO2 AICDA BIRC5 BTG4 CNOT1 CNOT10 CNOT11 CNOT12 CNOT2 CNOT3 CNOT4 CNOT6 CNOT6L CNOT7 CNOT8 CNOT9 CPEB1 CREBBP DICER1 DIS3L2 DPPA2 DPPA3 DPPA4 DUX4 DUXA
DUXB EIF4A1 EIF4A2 EIF4A3 EIF4B EIF4E EIF4G1 ELL2 ELOC EP300 FGF8 H1-8 H2AB1 H2AC14 H2AC18 H2AC20 H2AC4 H2AC6 H2AC7 H2AJ H2AX H2AZ2 H2BC1 H2BC11 H2BC12
H2BC12L H2BC13 H2BC14 H2BC15 H2BC17 H2BC21 H2BC26 H2BC3 H2BC4 H2BC5 H2BC9 H3-3A H3C15 H3C8 H4C1 HIRA KDM1B KDM4B KDM4C KDM4E KDM5A KDM5B KDM6A KDM6B KPNA2
LEUTX MED12L MED13 METTL23 NOBOX NPM2 PABPC1 PABPN1 PABPN1L PADI6 PAIP1 PAIP2 POLR2D PRM1 PRM2 RPS2 SRPK1 STPG4 TEAD4 TET2 TET3 TP53 TPRX1 TPRX2 TUBB4B
TUT4 TUT7 UHRF1 UNG YAP1 ZFP36L2 ZP2 ZSCAN4

Gene set: Maternal to zygotic transition (MZT)
Link: https://reactome.org/PathwayBrowser/#/R-HSA-9816359
